# 19946333-SuppTable2

Organism: Homo sapiens
Source: Harmonizome dataset GeneSigDB Published Gene Signatures
Set type: PubMedID
Association: gene-PubMedID associations by PubMedID of publication reporting gene signature
Measurement: association by data aggregation

Genes (132):
- TMEM119 (transmembrane protein 119)
- TPBG (trophoblast glycoprotein)
- PKD1P1 (polycystin 1, transient receptor potential channel interacting pseudogene 1)
- PRPF4 (pre-mRNA splicing tri-snRNP complex factor PRPF4)
- SAPCD1 (suppressor APC domain containing 1)
- FBXO45 (F-box protein 45)
- KDELR2 (KDEL endoplasmic reticulum protein retention receptor 2)
- ZBTB21 (zinc finger and BTB domain containing 21)
- CNN2 (calponin 2)
- JMJD6 (jumonji domain containing 6, arginine demethylase and lysine hydroxylase)
- RARRES2 (retinoic acid receptor responder 2)
- GTPBP2 (GTP binding protein 2)
- NISCH (nischarin)
- OTUD5 (OTU deubiquitinase 5)
- DNAJC21 (DnaJ heat shock protein family (Hsp40) member C21)
- DNAJB2 (DnaJ heat shock protein family (Hsp40) member B2)
- ZNF503 (zinc finger protein 503)
- ARPIN-AP3S2 (ARPIN-AP3S2 readthrough)
- TMEM67 (transmembrane protein 67)
- SSBP4 (single stranded DNA binding protein 4)
- GOLGA2 (golgin A2)
- WSB1 (WD repeat and SOCS box containing 1)
- CKAP4 (cytoskeleton associated protein 4)
- LACC1 (laccase domain multifunctional purine nucleosidase 1)
- SLC1A4 (solute carrier family 1 member 4)
- DFFA (DNA fragmentation factor subunit alpha)
- IGFBP7 (insulin like growth factor binding protein 7)
- SHISA5 (shisa family member 5)
- CYP4X1 (cytochrome P450 family 4 subfamily X member 1)
- RAD23B (RAD23 nucleotide excision repair protein B)
- PTCH1 (patched 1)
- TDRKH (tudor and KH domain containing)
- FZD7 (frizzled class receptor 7)
- ZNF473 (zinc finger protein 473)
- ANAPC7 (anaphase promoting complex subunit 7)
- PDS5A (PDS5 cohesin associated factor A)
- SPIN3 (spindlin family member 3)
- PLEKHA4 (pleckstrin homology domain containing A4)
- ECHDC1 (ethylmalonyl-CoA decarboxylase 1)
- UBQLN2 (ubiquilin 2)
- ZKSCAN7 (zinc finger with KRAB and SCAN domains 7)
- SPINDOC (spindlin interactor and repressor of chromatin binding)
- VCL (vinculin)
- RIMOC1 (RAB7A interacting MON1-CCZ1 complex subunit 1)
- ANLN (anillin, actin binding protein)
- DCAF7 (DDB1 and CUL4 associated factor 7)
- TRPM7 (transient receptor potential cation channel subfamily M member 7)
- ARVCF (ARVCF delta catenin family member)
- FAM161A (FAM161 centrosomal protein A)
- APC2 (APC regulator of Wnt signaling pathway 2)
- FOXC1 (forkhead box C1)
- MAPK1 (mitogen-activated protein kinase 1)
- SPAG16 (sperm associated antigen 16)
- CDH24 (cadherin 24)
- LIMK2 (LIM domain kinase 2)
- SPCS3 (signal peptidase complex subunit 3)
- GRIN2A (glutamate ionotropic receptor NMDA type subunit 2A)
- PEA15 (proliferation and apoptosis adaptor protein 15)
- DR1 (down-regulator of transcription 1)
- DENND1B (DENN domain containing 1B)
- MRPS10 (mitochondrial ribosomal protein S10)
- NTAQ1 (N-terminal glutamine amidase 1)
- MFHAS1 (multifunctional ROCO family signaling regulator 1)
- RNF26 (ring finger protein 26)
- DOHH (deoxyhypusine hydroxylase)
- CD81 (CD81 molecule)
- OXER1 (oxoeicosanoid receptor 1)
- ALKBH5 (alkB homolog 5, RNA demethylase)
- SLC7A1 (solute carrier family 7 member 1)
- GADD45B (growth arrest and DNA damage inducible beta)
- ADAMTS10 (ADAM metallopeptidase with thrombospondin type 1 motif 10)
- BICC1 (BicC family RNA binding protein 1)
- AKAP9 (A-kinase anchoring protein 9)
- SCNN1A (sodium channel epithelial 1 subunit alpha)
- PRRC2A (proline rich coiled-coil 2A)
- NOL10 (nucleolar protein 10)
- MCL1 (MCL1 apoptosis regulator, BCL2 family member)
- TMEM97 (transmembrane protein 97)
- EIF1B (eukaryotic translation initiation factor 1B)
- RBM41 (RNA binding motif protein 41)
- RETREG2 (reticulophagy regulator family member 2)
- STK11 (serine/threonine kinase 11)
- PSMA3 (proteasome 20S subunit alpha 3)
- CEP57 (centrosomal protein 57)
- ATG9A (autophagy related 9A)
- UBE2D3 (ubiquitin conjugating enzyme E2 D3)
- RFLNB (refilin B)
- MAP4 (microtubule associated protein 4)
- TRIM5 (tripartite motif containing 5)
- DDX54 (DEAD-box helicase 54)
- TLE4 (TLE family member 4, transcriptional corepressor)
- GP1BB (glycoprotein Ib platelet subunit beta)
- HAPSTR1 (HUWE1 associated protein modifying stress responses)
- AATF (apoptosis antagonizing transcription factor)
- COLGALT1 (collagen beta(1-O)galactosyltransferase 1)
- AP1B1 (adaptor related protein complex 1 subunit beta 1)
- CARD10 (caspase recruitment domain family member 10)
- VEGFA (vascular endothelial growth factor A)
- PITPNB (phosphatidylinositol transfer protein beta)
- PER3 (period circadian regulator 3)
- GPX8 (glutathione peroxidase 8 (putative))
- MDN1 (midasin AAA ATPase 1)
- TLNRD1 (talin rod domain containing 1)
- XBP1 (X-box binding protein 1)
- YWHAG (tyrosine 3-monooxygenase/tryptophan 5-monooxygenase activation protein gamma)
- SLC7A5 (solute carrier family 7 member 5)
- HMCN2 (hemicentin 2)
- WIPF2 (WAS/WASL interacting protein family member 2)
- YY1 (YY1 transcription factor)
- CAPS (calcyphosine)
- TTTY14 (testis expressed transcript, Y-linked 14)
- PMEPA1 (prostate transmembrane protein, androgen induced 1)
- DLG4 (discs large MAGUK scaffold protein 4)
- GPBP1L1 (GC-rich promoter binding protein 1 like 1)
- SHISA4 (shisa family member 4)
- FTLP3 (ferritin light chain pseudogene 3)
- PMAIP1 (phorbol-12-myristate-13-acetate-induced protein 1)
- ASF1A (anti-silencing function 1A histone chaperone)
- SSU72 (SSU72 homolog, RNA polymerase II CTD phosphatase)
- VOPP1 (VOPP1 WW domain binding protein)
- RAD23A (RAD23 nucleotide excision repair protein A)
- UBE2QL1 (ubiquitin conjugating enzyme E2 QL1)
- PLA2G4F (phospholipase A2 group IVF)
- SCOC (short coiled-coil protein)
- CPTP (ceramide-1-phosphate transfer protein)
- IL34 (interleukin 34)
- ZNF444 (zinc finger protein 444)
- RANGAP1 (Ran GTPase activating protein 1)
- FCHO1 (FCH and mu domain containing endocytic adaptor 1)
- CASC3 (CASC3 exon junction complex subunit)
- EIF5 (eukaryotic translation initiation factor 5)
- MAFG (MAF bZIP transcription factor G)

Study: PMID:19946333
Link: http://genesigdb.org/genesigdb/signaturedetail.jsp?signatureId=19946333-SuppTable2
